# peptidyl-hypusine biosynthetic process

Organism: Mus musculus
Source: Gene Ontology annotations
Aspect: biological process
Evidence codes: IEA electronic annotation; IMP mutant phenotype; ISO sequence orthology; ISS sequence or structural similarity

The modification of peptidyl-lysine to form hypusine, peptidyl-N6-(4-amino-2-hydroxybutyl)-L-lysine, an unusual amino acid synthesized post-translationally.

Genes annotated directly (2):
- Dhps (deoxyhypusine synthase): acts upstream of or within, IMP PMID:24196968 | involved in, IMP PMID:24196968; IEA
- Dohh (deoxyhypusine hydroxylase/monooxygenase): acts upstream of or within, IMP PMID:24832488 | involved in, IMP PMID:24832488; IEA; ISS; ISO

Identifier: GO:0008612
Synonyms: hypusine anabolism; hypusine anabolism from peptidyl-lysine; hypusine biosynthesis; hypusine biosynthetic process; hypusine biosynthetic process from peptidyl-lysine; hypusine formation
Parent terms: is a biosynthetic process; is a protein maturation
